NSC111118
Homo sapiens, Probes & Drugs

Targets (5):
- FFP: biochemical pActivity 5.1
- HTT (huntingtin): biochemical pActivity 5.25
- MAPT (microtubule associated protein tau): biochemical pActivity 4.85
- NPSR1 (neuropeptide S receptor 1): biochemical pActivity 5.4
- TGR: biochemical pActivity 5.7
